PMC5769535 F1
Homo sapiens, Enrichr library PFOCR Pathways 2023

Study: PMC5769535
Set type: genes read from a pathway figure of a published paper
Resource: https://pfocr.wikipathways.org/

Genes (9):
- EGFR (epidermal growth factor receptor)
- GDNF (glial cell derived neurotrophic factor)
- ICAM1 (intercellular adhesion molecule 1)
- JAK2 (Janus kinase 2)
- MMP2 (matrix metallopeptidase 2)
- MTOR (mechanistic target of rapamycin kinase)
- NGF (nerve growth factor)
- RET (ret proto-oncogene)
- STAT3 (signal transducer and activator of transcription 3)
